microRNA set: PDE7A
Species: Homo sapiens
Database: miEAA, NPInter precursor

microRNAs (2):
- hsa-mir-194-2
- hsa-mir-6807
